# GO0033555 multicellular organismal response to stress

Organism: Rattus norvegicus
Source: miEAA, miRWalk GO mature

microRNAs (4):
rno-miR-132-3p, rno-miR-21-5p, rno-miR-34a-5p, rno-miR-494-3p
